# encephalitis, acute, infection-induced, susceptibility to

Organism: Homo sapiens
Source: GenCC gene-disease validity submissions

Genes (1):
- IKBKE (inhibitor of nuclear factor kappa B kinase subunit epsilon): moderate (autosomal dominant, PanelApp Australia) PMID:37937644

Identifier: MONDO:0800174
